Organism: Homo sapiens
Source: Probes & Drugs

Targets (13):
- ANXA1 (annexin A1): inducer
- ANXA2 (annexin A2): inducer
- ANXA3 (annexin A3): inducer
- ANXA4 (annexin A4): inducer
- ANXA5 (annexin A5): inducer
- AR (androgen receptor): biochemical pActivity 5.27
- HIF1A (hypoxia inducible factor 1 subunit alpha): biochemical pActivity 8.89
- KDM4E (lysine demethylase 4E): biochemical pActivity 4.4
- LMNA (lamin A/C): biochemical pActivity 4.45
- MAPK1 (mitogen-activated protein kinase 1): biochemical pActivity 5.5
- NR3C1 (nuclear receptor subfamily 3 group C member 1): agonist; biochemical pActivity 8.5; cellular pActivity 8.68; drug target
- PGR (progesterone receptor): biochemical pActivity 8.02
- PLA2G1B (phospholipase A2 group IB): inhibitor

Compound: fluocinolone acetonide
